# transgene subcellular localization variant WBPhenotype:0000679

Organism: Caenorhabditis elegans
Source: WormEnrichr library Phenotypes WormBase 2018
Set type: genes associated with a phenotype

Genes (1209):
lgc-55, rps-3, vha-16, rab-7, hsp-75, usp-50, cav-2, glit-1, exoc-8, zyg-9, B0511.6, rme-2, eif-2gamma, zim-2, spd-2, Y71H2AR.2, try-3, C47B2.2, hmgr-1, cpr-2, F47G4.4, eat-3, rps-16, dcp-66, vha-2,
snpc-1.1, mct-6, sft-4, C32D5.11, jph-1, gbf-1, del-5, egc-3, T01G5.7, dyn-1, tsn-1, mrpl-4, iars-1, rpac-40, rps-17, nsun-5, vps-4, vps-35, rpn-10, rpl-23, clic-1, daf-12, pdp-1, nxt-1, cbp-1,
cit-1.1, unc-104, gldi-7, cct-7, gcy-6, nssp-4, arf-5, nhr-18, pabp-2, rps-5, copb-1, nsf-1, npp-7, che-3, ify-1, hars-1, let-502, copa-1, spd-5, Y45F10D.7, nifk-1, rpl-23A.1, bli-3, eif-3.F, rab-11.1,
R53.4, F01G4.6, arf-1, lmn-1, Y19D2B.1, copg-1, toe-1, sec-22, tfg-1, tufm-2, vha-4, copz-1, ncbp-2, T19B10.2, gut-2, smn-1, hpo-41, ttc-4, vtip-1, his-27, his-55, gldi-11, trd-1, unc-94, vha-8,
chil-11, nst-1, rpoa-12, mep-1, epg-3, nud-1, rpn-2, erfa-3, sel-10, lin-26, F25H2.4, W03C9.5, kap-1, abtm-1, dbr-1, epg-6, cyk-1, hcp-2, best-8, atg-18, toe-4, clec-213, F53E2.2, cal-6, symk-1,
vit-3, lin-23, vps-45, aps-1, dnj-19, ced-6, pbs-1, spt-5, sec-8, exos-3, sec-16A.2, mev-1, rpl-37.1, eif-2Bepsilon, fbf-1, cap-1, rfip-1, vps-33.1, msp-152, rplp-0, his-3, sek-3, pat-4, myo-3, vha-19,
nhr-23, cdc-25.1, algn-13, egg-3, cgh-1, E02H1.1, let-611, spcs-1, his-73, unc-15, vha-15, ZC15.1, F28H1.4, cogc-5, C30H6.9, F19G12.2, str-171, utp-14, sec-12, C23G10.2, C36B1.11, sem-5, his-53, unc-26, F43G6.8,
hsp-70, syd-2, his-8, unc-6, rpl-14, mdt-17, pfn-1, ubc-21, F20B6.1, rpb-6, sams-1, gei-4, R07E4.1, rad-51, unc-60, F38A1.8, sco-1, C56A3.4, mel-11, Y73B3A.18, ccep-97, ifo-1, wrm-1, unc-51, tbc-3,
tomm-40, Y65B4A.2, ptc-3, unc-101, vha-12, ncbp-1, rpl-19, F42C5.9, crn-5, dlk-1, tsr-2, paxt-1, laat-1, pink-1, src-1, nhl-3, rgs-5, vps-34, ctsa-4.1, F37B12.3, nkb-1, T22H9.1, smu-2, asp-4, dab-1,
rha-2, C42C1.3, hsp-6, F10E7.5, rpl-15, let-413, svop-1, mtm-1, msp-45, eif-1, uso-1, nhr-138, D1007.4, catp-6, lpin-1, set-33, tln-1, adsl-1, his-22, eas-1, ZC434.9, duox-2, lpr-3, his-7, rme-1,
erd-2.2, pab-1, idha-1, mom-2, pigs-1, C56G2.15, arx-2, nas-38, hmgs-1, Y77E11A.7, alh-4, rab-8, emc-2, T23B3.8, hpo-34, pmt-1, set-25, cni-1, nmrk-1, ufd-1, cwc-15, dylt-1, par-2, npp-26, par-3,
ctps-1, chc-1, his-11, rpa-1, T12D8.9, rpc-2, cul-4, noah-2, F58B3.6, let-607, stt-3, vps-37, ZK686.2, sec-16A.1, bus-8A, his-49, dlc-1, rps-2, lin-61, ced-1, F27C1.3, rpl-13, dhcr-7, F41G4.5, djr-1.1,
dpy-23, npp-2, gsp-2, T01C3.11, F21D5.7, rfl-1, fat-7, mdt-10, rnf-121, T23B12.5, Y48A6C.4, spo-11, rpn-6.1, daf-15, imb-3, F20G2.1, spdl-1, ctsa-2, rab-1, akt-2, act-2, timm-23, mvk-1, F19G12.1, bub-1,
his-51, car-1, F52C6.3, unc-8, slc-25A18.2, tag-151, nola-3, ubh-3, irx-1, sec-24.1, thoc-2, mel-26, dpy-5, smo-1, alg-1, lsy-2, pept-1, ran-4, daf-16, col-13, che-13, ulp-3, lgc-11, M57.2, eef-1A.2,
his-40, srpa-68, tdc-1, rnf-126, nstp-2, lin-18, col-12, dnj-7, pars-1, rps-24, his-37, rpl-36A, zfh-2, rps-15A, xpb-1, vps-22, mtm-3, gex-3, isp-1, hsp-16.11, fars-3, dhc-1, pas-4, sel-11, F57B9.3,
vab-10, eaf-1, cdc-42, ddb-1, syf-3, dyc-1, inx-8, csr-1, gpd-2, rps-19, tbb-4, par-6, F21H12.3, F42A8.1, ggtb-1, tmed-12, F52C6.13, F29A7.6, tat-5, his-17, hmp-2, W09D10.5, ama-1, gpa-17, haps-1,
tars-1, ncr-2, lpd-6, sknr-1, elmd-1, bus-24, B0280.9, unc-116, apb-1, tor-2, lis-1, gob-1, his-67, C25A1.16, vps-15, pbs-7, M03F4.6, agef-1, rps-10, clec-4, nhr-111, C27A2.12, let-716, rpn-11, sas-4,
pcf-11, rpac-19, ran-3, unc-62, acn-1, arx-5, Y45F10B.9, tmed-4, skr-1, erfa-1, C46H11.2, glp-4, snrp-200, rps-9, cdgs-1, fat-6, npp-10, mma-1, uba-1, K08E5.4, nssp-7, srz-80, asna-1, ostb-1, srpa-72,
F41G4.4, zim-1, syd-9, ccdc-55, eef-1B.1, F10C2.5, dnj-25, msh-4, T25G3.3, T05B11.7, sql-1, osm-3, gspd-1, scav-3, lpd-7, haao-1, slc-25A18.1, pqn-41, san-1, F47B3.3, R05D3.8, lsm-1, marc-6, ubc-9, hsp-16.1,
wwp-1, tap-1, C09D4.4, npp-6, npl-4.1, exos-7, pbs-3, vps-39, sna-3, let-92, snu-13, T07A9.14, vit-5, his-30, his-47, sor-1, mdt-6, cdk-7, M117.3, rme-8, let-4, tba-1, copd-1, F55A3.7, atx-2,
soap-1, ubc-6, garr-1, kin-2, acs-1, snr-4, cap-2, snap-1, C32D5.12, tps-1, gars-1, zen-4, ostd-1, F58B3.4, hcp-3, unc-40, vha-9, fbf-2, ppm-1.G, spt-16, Y46H3C.4, vps-24, rbm-34, nhr-6, frh-1,
pafo-1, smgl-2, sas-5, vep-1, ddl-1, nhr-184, ego-1, rpl-9, F08G12.5, spcs-3, rps-11, rtcb-1, nud-2, rfgp-2, dyci-1, zyg-1, cky-1, cars-1, suco-1, eif-3.B, eif-2Bdelta, mtch-1, sqv-7, noca-1, ZK686.3,
sec-15, elo-5, vps-18, his-33, glh-4, atp-3, ddl-2, hcp-1, tag-322, pry-1, cht-6, eef-1G, skn-1, csn-5, cct-4, his-62, col-91, rpl-24, pkc-3, Y4C6A.3, ani-2, acox-1.6, mdt-9, vps-16, csn-6,
his-64, snr-7, bath-4, adt-3, his-32, mog-5, T13A10.2, F56B3.4, snr-5, rab-5, atad-3, arp-11, ints-6, eif-1.A, nos-2, B0336.7, hlh-13, nrd-1, snap-29, sec-24.2, tat-1, F47B10.9, F30A10.9, patr-1, glf-1,
his-31, did-2, unc-77, nsun-1, H41C03.1, lsm-3, hel-1, F31D4.2, bicd-1, ina-1, vps-28, rfp-1, tax-6, rpn-8, vha-6, mrpl-40, ndc-80, rab-10, tads-1, rpl-39, cox-5B, mai-1, unc-32, phy-2, itr-1,
aka-1, hid-1, npp-5, egl-15, F13H8.2, prp-31, lin-12, pbs-5, eif-6, wdr-62, grl-4, Y46G5A.42, ddr-1, C56E10.3, ptc-2, ima-3, Y71F9AL.12, K08D12.3, rml-4, rpl-34, atg-7, K01A2.5, icd-2, daf-18, ain-1,
fah-1, his-2, msp-33, Y49E10.21, snr-2, aps-2, F54B11.11, him-14, unc-112, snb-2, sec-10, snr-6, T05H4.4, Y45F10B.8, hpa-2, arp-1, haf-1, pept-3, mua-6, his-65, unc-52, tnt-2, let-60, let-70, str-219,
prp-8, sap-49, pat-2, phb-2, gon-1, unc-78, F10E7.9, vha-1, C01G6.4, atg-13, his-57, mdt-30, R04F11.2, asb-2, inf-1, vars-1, srxa-6, kri-1, rps-26, apg-1, lid-1, ins-17, C06A5.8, lmd-2, F10E9.5,
ccz-1, rps-29, T08D2.4, ykt-6, rpl-35, rod-1, C48B6.2, cyk-4, cacn-1, hipr-1, ncr-1, eif-3.G, asp-11, tsr-1, flh-3, sys-1, Y44F5A.1, shc-1, copb-2, sec-20, ctf-4, hgrs-1, dys-1, pha-4, lir-1,
dad-1, hda-1, apm-1, F57B10.8, pqn-36, vps-41, uaf-2, his-18, let-858, rps-8, rpl-7A, mdt-15, let-526, unc-97, spl-1, tba-6, C05C8.7, C17D12.5, pgm-2, dnj-22, sep-1, Y39G10AL.1, dlg-1, nbs-1, epn-1,
act-4, lst-4, spd-1, F49C12.12, rpm-1, cyc-1, daf-2, sec-23, rpl-30, byn-1, npp-20, sftb-1, pro-2, hmr-1, uev-3, mig-38, rpl-11.2, rpl-5, R12E2.13, sbp-1, sca-1, cyn-12, rpl-10L, lin-35, wdr-23,
nprl-3, ect-2, rpl-35A, osm-5, vha-20, ogt-1, npp-8, tag-335, atp-5, pde-6, F52C6.12, mrps-18B, ril-1, ced-3, unc-108, gei-13, rrp-8, etr-1, disl-2, piki-1, Y38F1A.2, his-20, gipc-1, sftd-3, hsp-2,
ints-1, his-69, egl-45, sel-1, F23H12.3, vps-32.1, rack-1, pas-5, his-5, pas-6, let-805, dyb-1, bus-8, ints-7, mlt-8, pro-3, csn-3, cct-5, his-50, par-5, mdf-2, Y52B11A.11, ifb-1, spat-3, smf-1,
sre-55, gop-1, xpo-2, ndua-5, saps-1, letm-1, icln-1, npl-4.2, apa-2, ntl-2.1, cct-2, tom-1, mom-4, rpt-6, repo-1, cup-5, gop-2, Y75B8A.7, sec-6, klp-11, hpo-39, pdr-1, fath-1, madd-2, cdt-2,
rpb-2, his-28, T07F12.4, rpn-3, his-1, sqst-5, Y49F6B.2, pbs-2, daf-10, rpt-4, pbs-4, ntfc-1, R08D7.7, F54D1.6, akt-1, mbk-2, tba-2, gsa-1, F10E9.4, rps-18, eif-3.E, B0250.3, rpl-31, cdk-12, act-1,
C32E8.9, mdt-26, mca-3, smgl-1, rps-28, scrm-1, his-15, ruvb-1, Y17G7B.18, syx-4, hsp-60, his-54, asp-6, uba-2, ccr-4, rps-12, rml-1, rnp-4, rpt-3, syx-5, tba-4, mdf-1, crt-1, emb-9, bop-1,
T05A12.4, snr-1, stam-1, ubl-5, rrsr-1, nuo-2, vps-32.2, elac-2, haf-4, let-711, popl-1, gpd-3, his-61, C23H5.5, ZK632.2, snr-3, pigb-1, teg-4, cyn-7, rpl-8, rae-1, col-54, lron-12, mdmh-35, let-765,
vit-6, eef-2, dve-1, acbp-1, atp-2, ZC262.7, pmk-3, vha-5, lgc-54, algn-11, szy-4, atp-4, pigc-1, rps-21, Y55F3BR.1, rmd-5, hrpa-1, spg-7, set-21, rpl-11.1, T01H3.2, cct-6, hpo-11, sptl-1, ist-1,
Y55D9A.2, gsox-1, cep-1, pdcd-2, C53H9.2, vps-11, unc-45, rpl-26, H06I04.3, vps-13D, xpd-1, dnj-2, eif-3.I, mlt-7, col-77, csn-2, ran-1, K01A6.4, Y92H12BL.1, dnc-1, htp-3, met-2, Y110A7A.7, lov-1, eat-6,
psf-3, bud-13, rpl-18A, H43E16.1, epg-5, act-3, stim-1, rpl-21, aars-2, rpl-3, Y61A9LA.3, K08F9.3, snx-1, rpl-37.2, C37C3.2, ztf-8, ndab-1, his-38, aps-3, xrn-1, C32D5.10, gldi-4, npp-4, daf-9, vha-3,
F15D4.4, crn-1, K12H4.3, ins-7, lipl-4, tbb-1, kgb-1, kin-21, sam-4, hrdl-1, sec-5, hsf-1, atg-3, cdc-48.1, skr-18, F40F8.1, B0280.11, ubc-15, inx-9, cmd-1, his-4, let-754, efr-3, cdc-48.2, his-39,
syx-18, vps-20, sphk-1, fasn-1, clpp-1, ubc-7, ZK930.7, K04G7.1, paa-1, sars-2, rps-3A, rpl-6, fib-1, R12C12.8, F37A4.5, knl-1, nog-1, erm-1, ZK1127.4, lpr-1, ubh-2, icd-1, his-45, T24C4.5, W01G7.4,
Y25C1A.7, his-19, nol-53, vps-36, cnt-1, cit-1.2, ZK1127.5, rpl-18, B0250.7, C01A2.4, pcyt-1, W07E11.1, der-2, eef-1A.1, ptc-1, nduf-9, eftu-2, noah-1, rpl-7, rle-1, T19E7.24, R151.8, lyst-1, gpx-5, lgc-46,
rpl-22, nmy-2, lgg-3, rho-1, F17E9.3, C47A4.1, cyc-2.1, ttr-14, sar-1, lit-1, F10E7.6, stn-1, xpo-1, hsp-4, mrpl-17, ZK686.1, vha-17, vha-10, eif-2beta, hpo-19, F21D5.5, cdc-5L, rnf-5, rpt-5, vhp-1,
msp-31, rpsa-1, tbb-2, apm-3, npp-3, pfd-6, T12F5.2, Y61A9LA.5, F55H2.5, tin-44, nobh-1, dyrb-1, his-21, lgg-1, rpl-17, mon-2, lpr-5, ced-10, pph-7, sand-1, alh-6, shq-1, unc-64, mlt-11, his-52,
mdt-22, brc-1, C45G7.4, cchl-1, par-1, ver-4, Y61A9LA.10, mup-4, hip-1, cct-1, rps-15, rpn-7, sptf-3, nol-16, elt-2, tkt-1, nstp-10, mfap-1, nekl-2, nhr-100, T02G5.11, Y17G9B.4, crn-3, his-63, F42G2.5,
leo-1, glo-4, top-1, tmed-3, snrp-3, zim-3, T02H6.11, tbc-20, hcp-4, vha-13, cnt-2, syf-1, pod-2, lin-65, ccnk-1, age-1, his-6, srg-4, ahcy-1, rplp-2.1, xrn-2, slo-1, his-44, nhr-61, hsp-1,
ubh-1, K03B4.1, ceh-6, bec-1, let-767, dli-1, kars-1, mrpl-11, str-161, Y57E12AL.6, skp-1, F32H2.6, plrg-1, sly-1, vit-4, timm-17B.1, act-5, F58F12.1, atp-1, srh-49, acdh-4, mom-5, F26E4.4, dnc-2, rabx-5,
let-363, mrpl-10, ani-1, Y48A6C.1, mlc-4, prp-9, E03H4.8, hpo-8, ulp-2
